ciliary basal body organization
Sus scrofa, Gene Ontology annotations

A process that is carried out at the cellular level which results in the assembly, arrangement of constituent parts, or disassembly of a ciliary basal body, a short cylindrical array of microtubules and associated proteins found at the base of a eukaryotic cilium (also called flagellum).

Identifier: GO:0032053
Parent terms: is a microtubule organizing center organization; is a cilium organization
Aspect: biological process
Evidence codes: IBA biological aspect of ancestor; IEA electronic annotation

Genes annotated directly (4):
- FOXJ1 (forkhead box J1): involved in, IEA
- CCP110 (centriolar coiled-coil protein 110): involved in, IBA; IEA
- DZIP1 (DAZ interacting zinc finger protein 1): involved in, IEA
- RTTN (rotatin): involved in, IBA
